CAK-ERCC2 complex
Gallus gallus, Gene Ontology annotations

A protein complex formed by the association of the cyclin-dependent protein kinase activating kinase (CAK) holoenzyme complex with ERCC2.

Identifier: GO:0070516
Synonyms: cyclin-dependent protein kinase activating kinase holoenzyme-ERCC2 complex
Parent terms: is a nuclear protein-containing complex
Aspect: cellular component
Evidence codes: IBA biological aspect of ancestor; IEA electronic annotation

Genes annotated directly (3):
- CDK7 (cyclin dependent kinase 7): part of, IEA
- CCNH (cyclin H): part of, IEA
- MNAT1 (MNAT1, CDK activating kinase assembly factor): part of, IBA; IEA
